abolished mating type switching
Schizosaccharomyces pombe, PomBase single-locus phenotype annotations

A cellular process phenotype observed in the vegetative growth phase of the life cycle in which mating type switching does not occur.

Identifier: FYPO:0000469
Synonyms: absent mating type switching; mating type switching abolished; mating type switching abolished during vegetative growth
Parent terms: is a abnormal mating type switching

Genes whose perturbation gives this phenotype (8):
- swi1 (replication fork protection complex subunit Swi1): swi1- (unknown, Not assayed or wild type, gel electrophoresis) PMID:10716938
- swi6 (heterochromatin (HP1) family chromodomain protein Swi6): swi6-115 (amino_acid_mutation, Not assayed or wild type, gel electrophoresis) PMID:10716938
- msh3 (DNA mismatch repair protein): swi4-1 (unknown, Not assayed or wild type, gel electrophoresis) PMID:10716938
- swi2 (DNA recombination mediator Swi2): swi2-S73 (unknown, Not assayed or wild type, gel electrophoresis) PMID:10716938
- lsd1 (histone demethylase SWIRM1): lsd1-E918 (partial_amino_acid_deletion, Not assayed or wild type, cell growth assay) PMID:23260662
- pol1 (DNA-directed DNA polymerase alpha catalytic subunit POL1): swi7-1 (amino_acid_mutation, Not assayed or wild type, gel electrophoresis) PMID:10716938
- swi10 (DNA repair endonuclease non-catalytic (ERCC1) subunit Swi10): swi10delta (deletion, gel electrophoresis) PMID:10716938
- swi5 (protein Swi5): swi5-S39 (unknown, Not assayed or wild type, gel electrophoresis) PMID:10716938
